# GO0009301 snrna transcription

Organism: Homo sapiens
Source: miEAA, miRWalk GO mature

microRNAs (6):
hsa-miR-215-5p, hsa-miR-183-5p, hsa-miR-744-5p, hsa-miR-17-3p, hsa-miR-30c-5p, hsa-miR-192-5p
